B CELL NODE1500
Homo sapiens, SignatureDB (Staudt laboratory)

Genes (8):
- BLK
- CD79A
- CR2
- MS4A1
- MZB1
- POU2AF1
- SPIB
- TCL1A
